Gene list: meanwhile
Species: Homo sapiens
Database: Harmonizome dataset GeneRIF Biological Term Annotations
Set type: biological term
Association: gene-biological term associations from literature-supported statements describing functions of genes
Measurement: association by literature curation

Genes (10):
MIR153-1 PPP1R15A MTHFD1 RANBP2 MIR151A LEP EIF2AK2 CHI3L1 ELANE ARHGDIA
